histone H4K16 acetyltransferase activity
Homo sapiens, Harmonizome dataset GO Molecular Function Annotations 2025

Link: http://amigo.geneontology.org/amigo/term/GO:0046972
Set type: molecular function
Association: gene-molecular function associations from curated gene annotations
Measurement: association by literature curation

Genes (8):
- ING3 (inhibitor of growth family member 3)
- ING4 (inhibitor of growth family member 4)
- JADE1 (jade family PHD finger 1)
- JADE2 (jade family PHD finger 2)
- KAT5 (lysine acetyltransferase 5)
- KAT6A (lysine acetyltransferase 6A)
- KAT7 (lysine acetyltransferase 7)
- KAT8 (lysine acetyltransferase 8)
